Organism: Homo sapiens
Source: Probes & Drugs

Targets (4):
- ROS1 (ROS proto-oncogene 1, receptor tyrosine kinase): inhibitor
- MET (MET proto-oncogene, receptor tyrosine kinase): inhibitor; biochemical pActivity 9.13
- EPHA2 (EPH receptor A2): inhibitor
- ALK (ALK receptor tyrosine kinase): inhibitor; drug target

Compound: ensartinib
